Organism: Homo sapiens
Source: miEAA, miRTarBase mature

microRNAs (5):
- hsa-miR-143-3p
- hsa-miR-4708-5p
- hsa-miR-4770
- hsa-miR-502-5p
- hsa-miR-6088

microRNA set: OAS3
